Organism: Homo sapiens
Source: Enrichr library Jensen COMPARTMENTS
Set type: proteins located in a subcellular compartment
Resource: http://compartments.jensenlab.org/

Genes (51):
- A4GALT (alpha 1,4-galactosyltransferase (P1PK blood group))
- ACKR5 (atypical chemokine receptor 5)
- ADM (adrenomedullin)
- ADORA1 (adenosine A1 receptor)
- ADORA2A (adenosine A2a receptor)
- ADRA2A (adrenoceptor alpha 2A)
- ADRB1 (adrenoceptor beta 1)
- ADRB2 (adrenoceptor beta 2)
- AMY2B (amylase alpha 2B)
- AQP8 (aquaporin 8)
- ATP5F1B (ATP synthase F1 subunit beta)
- CALCA (calcitonin related polypeptide alpha)
- CALCRL (calcitonin receptor like receptor)
- CRCP (CGRP receptor component)
- CYSLTR1 (cysteinyl leukotriene receptor 1)
- CYSLTR2 (cysteinyl leukotriene receptor 2)
- DHDDS (dehydrodolichyl diphosphate synthase subunit)
- DRD1 (dopamine receptor D1)
- DRD2 (dopamine receptor D2)
- DRD3 (dopamine receptor D3)
- DUSP5 (dual specificity phosphatase 5)
- ETS1 (ETS proto-oncogene 1, transcription factor)
- FPR2 (formyl peptide receptor 2)
- GRM2 (glutamate metabotropic receptor 2)
- HTR2A (5-hydroxytryptamine receptor 2A)
- HTR2C (5-hydroxytryptamine receptor 2C)
- IAPP (islet amyloid polypeptide)
- LEP (leptin)
- LTB4R (leukotriene B4 receptor)
- NHERF1 (NHERF family PDZ scaffold protein 1)
- OPRD1 (opioid receptor delta 1)
- OPRK1 (opioid receptor kappa 1)
- OPRM1 (opioid receptor mu 1)
- OXT (oxytocin/neurophysin I prepropeptide)
- OXTR (oxytocin receptor)
- RAMP1 (receptor activity modifying protein 1)
- RAMP2 (receptor activity modifying protein 2)
- RAMP3 (receptor activity modifying protein 3)
- RGS20 (regulator of G protein signaling 20)
- RHO (rhodopsin)
- RTP4 (receptor transporter protein 4)
- SCARF1 (scavenger receptor class F member 1)
- SCN10A (sodium voltage-gated channel alpha subunit 10)
- SCN11A (sodium voltage-gated channel alpha subunit 11)
- SCN8A (sodium voltage-gated channel alpha subunit 8)
- SSTR1 (somatostatin receptor 1)
- SSTR4 (somatostatin receptor 4)
- SSTR5 (somatostatin receptor 5)
- TOX (thymocyte selection associated high mobility group box)
- TRPV4 (transient receptor potential cation channel subfamily V member 4)
- TSEN54 (tRNA splicing endonuclease subunit 54)

Gene set: G-protein coupled receptor dimeric complex
